GO term: noradrenergic neuron differentiation
Species: Danio rerio
Database: Gene Ontology annotations
Description: The process in which a relatively unspecialized cell acquires specialized features of an noradrenergic neuron, a neuron that secretes noradrenaline.
Identifier: GO:0003357
Synonyms: norepinephrine secreting neuron differentiation
Parent terms: is a neuron differentiation
Child terms with annotated genes: noradrenergic neuron development (1)
Aspect: biological process
Evidence codes: IMP mutant phenotype

Genes annotated directly (1):
- hand2 (heart and neural crest derivatives expressed 2): acts upstream of or within, IMP PMID:17008447

Further genes annotated to more specific terms (1):
- phox2a (paired like homeobox 2A)
